microRNA set: anterograde synaptic vesicle transport (GO:0048490)
Species: Rattus norvegicus
Database: miEAA, GO Annotations indirect mature

microRNAs (1):
- rno-miR-292-5p
